negative regulation of chondrocyte proliferation (GO:1902731)
Homo sapiens, miEAA, GO Annotations mature

microRNAs (1):
hsa-miR-21-5p
